# Meckel syndrome 11

Organism: Danio rerio
Source: Alliance of Genome Resources disease annotations
Evidence codes: IEA electronic annotation

A Meckel syndrome that has material basis in homozygous mutation in the TMEM231 gene on chromosome 16q23.

Associated genes (1):
- tmem231 (transmembrane protein 231): implicated via orthology, IEA based on TMEM231 (Hsa)

Identifier: DOID:0061296
Synonyms: Meckel Syndrome, Type 11; MKS11
Parent terms: is a autosomal recessive disease; is a Meckel syndrome
